GO term: phosphoribosylaminoimidazole carboxylase activity
Species: Candidozyma auris
Database: Gene Ontology annotations
Description: Catalysis of the reaction: 5-amino-1-(5-phospho-D-ribosyl)imidazole-4-carboxylate + 2 H+ = 5-amino-1-(5-phospho-D-ribosyl)imidazole + CO2.
Identifier: GO:0004638
Parent terms: is a carboxy-lyase activity
Aspect: molecular function
Evidence codes: IEA electronic annotation

Genes annotated directly (1):
- CJI97_004071: enables, IEA
